# Renal carcinoma familial

Organism: Homo sapiens
Source: Enrichr library Rare Diseases AutoRIF Gene Lists
Set type: genes associated with a disease
Resource: https://amp.pharm.mssm.edu/geneshot/

Genes (134):
CDK4, GSTM1, PDCD1, PBRM1, HIF1A, CTNNB1, BRS3, ASPSCR1, PIP, CD27, PTEN, FLT3, CA2, BAP1, MMP2, TNF, IL21, PKD2, MITF, DIABLO, EGF, BIRC5, BAX, CDC73, PTH,
NMBR, HLA-A, CCS, TSC1, PDGFRB, RET, VHL, SDHC, RNF139, GAN, FH, SP1, REN, LGALS3, CD80, ERBB2, RASSF1, SNAI1, GRP, FAP, COIL, PRCC, CGA, SLC2A1, CASP9,
TFEC, CTLA4, LYN, APC, SDHA, GRPR, GDNF, BRCA1, ATM, CASP8, TP53, AMACR, MTOR, GAL, CASP3, NODAL, SDHB, MSH2, PAX2, TFEB, SMARCB1, FLCN, VEGFA, AKR1C3, GSTP1,
TSC2, GPI, CCK, RHOA, TERT, FHIT, SFRP1, CUL2, CCND1, CD4, XIAP, ALK, TFE3, FOS, GATA3, RAF1, SDHD, MSH6, CD34, KIT, STAT3, MLH1, ABCB1, KDR, EPO,
TNFSF10, BRCA2, POLE, FAS, SRC, SETD2, CASP7, MEN1, YAP1, MAPK1, CA9, WT1, BCL2L1, FADD, TPM3, PTER, CD274, PI3, ZEB1, BCL2, PAX8, PTGS2, EPCAM, RHO, HGF,
EGFR, CD44, MYC, PCNA, ABCG2, MMP9, C3, REL, CDKN2A
